# tRNA wobble position uridine thiolation

Organism: Danio rerio
Source: Gene Ontology annotations
Aspect: biological process
Evidence codes: IBA biological aspect of ancestor; IEA electronic annotation

The process in which a uridine residue at position 34 in the anticodon of a tRNA is post-transcriptionally thiolated at the C2 position. This process involves transfer of a sulfur from L-cysteine to position C2 by several steps.

Genes annotated directly (3):
- ctu1 (cytosolic thiouridylase subunit 1 homolog (S. pombe)): involved in, IBA
- ctu2 (cytosolic thiouridylase subunit 2 homolog (S. pombe)): involved in, IBA
- mocs3 (molybdenum cofactor synthesis 3): involved in, IEA; IBA

Further genes annotated to more specific terms (1):
trmu

Identifier: GO:0002143
Synonyms: tRNA wobble uridine thiolation; wobble position s2U biosynthesis
Parent terms: is a tRNA wobble uridine modification; is a tRNA thio-modification
Child terms with annotated genes: mitochondrial tRNA wobble position uridine thiolation (1)
